Curated Gene Ontology annotations of one organism
Evidence codes: ISS sequence or structural similarity

symbiont-mediated suppression of host toll-like receptor signaling pathway (biological process, GO:0039722)
- Q8JJX0 (Structural polyprotein): involved in, ISS

ATP hydrolysis activity (molecular function, GO:0016887)
- Q8JJX1 (Polyprotein P1234): enables, ISS

mRNA 5'-triphosphate monophosphatase activity (molecular function, GO:0140818)
- Q8JJX1: enables, ISS

poly(A) RNA polymerase activity (molecular function, GO:1990817)
- Q8JJX1: enables, ISS

ribonucleoside triphosphate phosphatase activity (molecular function, GO:0017111)
- Q8JJX1: enables, ISS

host cell Golgi apparatus (cellular component, GO:0044177)
- Q8JJX0: located in, ISS

host cell cytoplasm (cellular component, GO:0030430)
- Q8JJX1: located in, ISS
- Q8JJX0: located in, ISS

host cell cytoplasmic vesicle membrane (cellular component, GO:0044162)
- Q8JJX1: located in, ISS

host cell endoplasmic reticulum (cellular component, GO:0044165)
- Q8JJX0: located in, ISS

host cell nucleus (cellular component, GO:0042025)
- Q8JJX1: located in, ISS
- Q8JJX0: located in, ISS

host cell plasma membrane (cellular component, GO:0020002)
- Q8JJX1: located in, ISS
- Q8JJX0: located in, ISS

virion membrane (cellular component, GO:0055036)
- Q8JJX0: located in, ISS

Organism: Salmon pancreas disease virus
